# gingival fibromatosis 1

Organism: Xenopus laevis
Source: Alliance of Genome Resources disease annotations
Evidence codes: IEA electronic annotation

A gingival fibromatosis that has material basis in heterozygous mutation in the SOS1 gene on chromosome 2p22.

Associated genes (2):
- sos1.L (SOS Ras/Rac guanine nucleotide exchange factor 1 L homeolog): implicated via orthology, IEA based on SOS1 (Hsa)
- sos1.S (SOS Ras/Rac guanine nucleotide exchange factor 1 S homeolog): implicated via orthology, IEA based on SOS1 (Hsa)

Identifier: DOID:0070771
Synonyms: GGF1; GINGF; GINGF1; gingival fibromatosis, type 1; hereditary gingival fibromatosis 1; HGF
Parent terms: is a autosomal dominant disease; is a gingival fibromatosis
